GO term: negative regulation of epithelial cell proliferation involved in prostate gland development
Species: Rattus norvegicus
Database: Gene Ontology annotations
Description: Any process that decreases the rate, frequency or extent of epithelial cell proliferation that contributes to the progression of the prostate gland over time.
Identifier: GO:0060770
Parent terms: is a negative regulation of epithelial cell proliferation; is a negative regulation of developmental process; is a negative regulation of multicellular organismal process; is a regulation of epithelial cell proliferation involved in prostate gland development; is a negative regulation of reproductive process
Regulates: negatively regulates epithelial cell proliferation involved in prostate gland development
Aspect: biological process
Evidence codes: ISO sequence orthology

Genes annotated directly: acts upstream of or within, ISO (7):
Serpinf1 Nkx3-1 Apc Wdr77 Stk11 Eaf2 Cdkn1b
